negative regulation of rRNA processing
Rattus norvegicus, Gene Ontology annotations

Any process that stops, prevents, or reduces the frequency, rate or extent of rRNA processing.

Identifier: GO:2000233
Parent terms: is a negative regulation of gene expression; is a negative regulation of RNA metabolic process; is a negative regulation of ribosome biogenesis; is a regulation of rRNA processing
Regulates: negatively regulates rRNA processing
Aspect: biological process
Evidence codes: IEA electronic annotation; ISO sequence orthology

Genes annotated directly (1):
- Kat2b (lysine acetyltransferase 2B): involved in, IEA; ISO
